Transcription factor: KLF17 (KLF transcription factor 17)
Species: Homo sapiens
Database: ChEA3 tissue library, prostate
Content: genes co-expressed with the factor in samples of this tissue

Co-expressed genes (300):
CTSLP2, FAM74A4, GOLGA6L6, OR9H1, C12orf42, C10orf105, GPR32, DNAJC5B, KRT82, DRC11L, GDPD4, GALNTL5, SSX1, OR2T12, JKAMPP1, OR11I1P, TEX13D, TRAJ33, SLC6A13, OR2Z1, RPL35AP3, RP11-552J9.12, CTB-88F18.2, KCNA1, SPAG11A,
ATP8A2P3, COL6A5, CT47A12, RP11-226L15.1, SFPQP1, RP11-318K12.1, CENPUP1, UQCRHP4, TPST2P1, ELOCP30, SPATA31B1P, RPS12P21, MTND1P31, RP11-572P18.2, TUBB8P2, RP11-428P16.3, CYB5AP4, RP11-512N21.1, SYNPR, AC114783.1, EIF4EBP2P1, SCN10A, RP11-496I2.8, RP11-448N11.3, OR6C65,
OR5H14, OR9G3P, RPS27P5, OR4A1P, RP11-313I2.7, RP11-342F21.1, HCFC2P1, RP11-359P18.7, GZMB, OR5I1, OR5M10, SALL1P1, CTD-2267D19.7, RP11-505K1.1, OR5H15, RP11-122C5.2, RP5-967N21.2, OR4A16, ZNF646P1, OR10J1, RP11-748L13.7, RP11-72M10.5, RP11-97F8.1, OR5BR1P, LL22NC03-123E1.5,
PABPC1P5, COL20A1, RP11-388E23.4, RP11-286H14.2, LYPLA1P1, HMGN1P16, CHCHD2P4, MOB1AP1, RP11-814M22.2, CTHRC1P1, OR9G4, TAS2R7, OR6D1P, BNIP3P31, ZKSCAN8P2, RPS7P2, KRT8P27, RP1-172I22.1, KB-1433G4.1, OR1D4, RP11-440D17.6, AC018712.2, OR5M1, AC119403.1, CLPTM1LP1,
PDCL3P7, RP11-232D9.2, HMGB3P12, OR5M8, RPL36P18, FLT1P1, CDY22P, RP11-536C10.19, RP11-392L5.2, SLC25A3P1, PLA2G12AP2, PHKBP1, RP11-68L18.2, RP11-589F4.2, NOS2P2, RP11-11N6.1, CYP2C44, IFNWP15, ELK1P1, RP11-760D2.10, CCDC34P1, OR2M5, RP11-719N22.1, KIR2DP1, RP11-1277H1.3,
RPL30P5, MTATP6P14, EI24P2, RP11-321E2.7, DDX18P6, RP4-560B9.6, KRT18P44, RP11-377H23.1, MTND1P35, PAXBP1P1, RP11-483E23.9, RP11-463H24.1, RP3-377O6.2, RP5-1004I9.2, MTND2P31, RP11-344A7.1, OR6M3P, CNTNAP3P1, TPM3P3, THAP12P8, MRGPRX2, CTD-2299I21.1, KRTAP10-5, RP11-294O2.1, NEK4P2,
GAPDHP41, CTD-2521M24.10, CTD-2244C20.1, RP11-1348G14.6, RP11-157B13.13, RP11-157B13.3, RP11-481E4.1, PSMA6P3, RP11-250H24.6, RP11-38O23.3, RP11-787P24.2, RP3-388M5.8, RP11-93K22.1, RP11-395M19.1, CNN2P7, KRT18P50, RP11-59E19.3, AC010153.3, RP11-707M1.1, OR2AG2, VPREB1, AC008173.1, FAM106DP, RP11-762B21.5, RP11-568J23.7,
E2F3P1, FARSBP1, KRT128P, TUBB4BP1, RP11-163I18.2, RP11-524L6.3, ELOCP13, MRM3P1, TAS1R2, OR8I1P, TMSB10P2, C2orf69P4, CFAP95, OR2N1P, RP11-451H23.2, RP11-219H23.2, OR2J3, RP11-455J15.1, RP11-338L22.3, CTD-2036J7.1, HMGB1P46, TRAV34, DUTP8, MTCYBP22, GABRG2,
CTD-2272G21.3, RP11-107P7.1, SLC9B1P4, AC007618.3, EDDM3DP, RP11-167N4.5, SDR16C6P, ARGFXP1, UGT2B29P, RP11-678G14.5, RP1-300I2.3, RTN3P1, RP4-666O22.3, CNTNAP5, AC008694.3, OR56A3, OR52X1P, MGAT4EP, KRTAP5-7, RPEP2, RP11-228G3.1, ATP5MC1P1, RP11-121C6.4, FDPSP6, AC080002.1,
NUTM1, CBX3P3, CFTRP1, CARS1P2, MTCO2P4, IL17F, RP11-101E5.7, FAM47C, LL22NC03-88E1.18, RP11-169K17.2, POLR3GP2, H2AZP4, EIF4E1B, SPATA31F2P, DEFB103B, FAM166AP3, MS4A5, OR7E158P, MTCO1P23, CTC-507E2.2, RP11-63K6.1, AC013269.5, ISCUP1, IMMP1LP1, ZNF72BP,
TRAV28, RP11-318K12.3, RP11-296L22.7, RP11-1G11.2, ZNF886P, INGX, SRRM1P2, RP11-156F23.2, METTL24, ALG1L3P, H3P38, ERVW-2, TRAV8-4, RPL23AP93, PABPC1P2, RP11-521D12.4, RP11-351O1.4, OR6C5P, KRT8P20, RP11-9L18.2, KCTD9P4, RP11-90K18.1, RP11-564C24.1, RP11-678B3.1, OR10AA1P,
RPL12P36, PSG11, SPMIP7, TAS2R60, IGHV7-34-1, FTH1P4, CTD-3145H4.1, CTB-152G17.4, IGBP1P3, STRA8, CTA-326K9.1, TOMM22P6, FABP5P1, RP11-622C24.1, RP11-339A11.1, UBE2U, RANP7, GTF2F2P2, OR2B11, OR2H1, RPS3AP39, RP11-736K12.1, RP11-255E6.5, DEFB108B, CTD-2269E23.4
